# PMC6117931-12864 2018 5033 MOESM3 ESM.xlsx-BrtoFay Thermoneutral LPS-Gene Symbol IRF6

Organism: Homo sapiens
Source: Enrichr library Rummagene transcription factors
Set type: gene sets mined from supplementary tables of open-access papers
Resource: https://rummagene.com/

Genes (1116):
ABCA12, ABCA13, ABCA8, ABI3BP, ABLIM2, ABLIM3, ACAP3, ACE, ACHE, ACOT9, ACP3, ACSBG1, ACTA2, ACTG2, ADAM11, ADAM12, ADAM15, ADAM19, ADAM22, ADAMTS1, ADAMTS15, ADAMTS19, ADAMTS2, ADAMTS20, ADAMTS4,
ADAMTS8, ADAMTS9, ADAMTSL1, ADCY5, ADCY8, ADD2, ADGRA2, ADGRB1, ADGRB3, ADGRL3, ADIPOQ, ADORA1, ADORA2B, ADRA2C, AFAP1L1, AGPAT1, AGRN, AGTR1, AGTR2, AHNAK2, AJAP1, AK7, AKAP5, AMER2, AMHR2,
ANGPT4, ANK1, ANK2, ANKRD50, ANKRD61, ANTXR2, ANTXRL, AOC3, APC2, APELA, APOD, APOLD1, AQP4, AREG, ARHGAP36, ARHGAP44, ARHGEF10, ARHGEF39, ARPP21, ASB12, ASB9, ASIC1, ASPHD2, ASPNAT, ASTE1,
ASTN1, ATF3, ATP2B2, ATP2B4, ATP8A2, ATRNL1, ATXN10, B3GALT2, BAIAP2L2, BBS1, BCHE, BDKRB1, BFSP1, BICD1, BMP3, BMPER, BMPR1B, BMX, BNC2, BOC, BRICD5, BRINP1, BTNL2, C1QL1, C1QTNF2,
C1QTNF5, C1QTNF7, C4A, C4B, C4B_2, C7, CA6, CA8, CAB39L, CABP7, CACHD1, CACNA1C, CACNA1E, CACNA1G, CACNA1H, CACNA1I, CACNA2D1, CACNA2D2, CACNB3, CACNG1, CADM3, CALB2, CALCRL, CALHM1, CALHM4,
CAPN3, CAPN5, CAPN8, CAPN9, CAPS2, CASKIN1, CASTOR2, CASTOR3P, CAV1, CAV2, CCDC141, CCDC177, CCDC80, CCDC85A, CCKAR, CCL17, CCL4, CCL4L1, CCL4L2, CCN1, CD109, CD300LF, CD34, CD55, CD8A,
CD9, CD93, CDH10, CDH13, CDH19, CDH2, CDH20, CDH4, CDH8, CDHR3, CDK18, CDKN1A, CDKN2A, CDKN2B, CDO1, CELSR1, CEMIP, CEMIP2, CEP126, CERCAM, CERKL, CFAP161, CFAP206, CFAP57, CFL2,
CHAD, CHAT, CHGA, CHIA, CHODL, CHRD, CHRDL2, CHRNA3, CHRNA9, CHRNB1, CHRNB4, CHST1, CHST11, CILP, CLCN4, CLDN11, CLDN15, CLDN18, CLDN19, CLDN34, CLDN5, CLEC3B, CLIC5, CLMP, CLVS2,
CMYA5, CNKSR2, CNN1, CNTFR, CNTN1, CNTN2, CNTN5, CNTNAP2, COCH, COL11A1, COL12A1, COL15A1, COL19A1, COL1A1, COL1A2, COL20A1, COL24A1, COL25A1, COL27A1, COL2A1, COL3A1, COL4A5, COL4A6, COL5A1, COL5A2,
COL6A1, COL6A2, COL6A3, COL6A6, COL8A1, COL8A2, COLEC10, COMMD10, CORO2B, CORO6, CPLX4, CPN1, CPNE5, CPNE8, CPQ, CPXM1, CRLF2, CRTAC1, CRYAB, CRYBB3, CRYGN, CSF1, CSPG4, CSRNP3, CSRP1,
CST7, CTNNA2, CTNNA3, CTNNAL1, CTNND2, CTXN1, CUX2, CYBRD1, CYP2D6, CYP2D7, CYP46A1, CYP4A11, CYP4A22, CYP8B1, CYTL1, DAB2, DACT1, DAO, DBH, DCHS1, DCLK1, DCN, DCX, DDC, DEK,
DENND2A, DEPDC7, DES, DGKG, DHDH, DHH, DIRAS2, DISP3, DLC1, DMBX1, DMD, DNAJB5, DNAJC6, DNER, DOC2B, DOCK3, DOK7, DPP10, DPP6, DPT, DPYS, DRD1, DRD3, DRD5, DSE,
DTD2, DTNA, DUSP1, DUSP15, DUSP26, DUSP8, DYNC1I1, DYNLRB2, DYSF, EBF3, ECE2, EDA2R, EDAR, EDIL3, EDNRB, EEF1A2, EFEMP1, EGF, EGFL6, EGR1, EHD2, ELAVL4, ELFN2, ELN, EMP1,
ENG, ENKUR, ENO2, ENPEP, ENPP6, ENTPD2, EPHA2, EPHA4, ERBB4, ERICH3, ETNPPL, EXO1, F13A1, F8, FABP4, FADS6, FAIM, FAIM2, FAM124A, FAM131B, FAM13C, FAM184B, FAM20A, FAM221A, FAT1,
FAT3, FAT4, FBLN1, FBLN2, FBLN5, FBLN7, FBN1, FER1L6, FERMT2, FEZ1, FGF13, FGF14, FGFR1, FGG, FHL1, FHL2, FHL3, FHL5, FHOD3, FIBIN, FILIP1, FKBP10, FLNA, FLNC, FLT4,
FMOD, FN1, FN3K, FNDC4, FOS, FOSL2, FOXD3, FOXF1, FOXO6, FOXP2, FOXS1, FREM1, FRMPD3, FRRS1, FST, FSTL3, FSTL4, FSTL5, FTCD, FZD2, FZD4, FZD6, FZD7, G6PC1, GABBR1,
GABRA3, GABRA5, GABRR2, GAL, GALNT13, GALNT14, GALNT16, GALNT18, GALNT5, GALNTL6, GALR1, GAS1, GASK1A, GCHFR, GCNT3, GDF2, GDF9, GDNF, GEM, GFRA2, GFRA3, GFRA4, GGT1, GGT2P, GGT3P,
GGTLC1, GGTLC2, GGTLC3, GIMAP5, GJA1, GJA3, GJB5, GLDC, GLDN, GLI1, GLI2, GLIS2, GLT8D2, GLUL, GNAZ, GNG4, GPC1, GPC4, GPM6A, GPM6B, GPR149, GPR152, GPR156, GPR158, GPR20,
GPR22, GPR83, GPRC5A, GREB1, GREB1L, GREM1, GREM2, GRIK1, GRIK4, GRK5, GRM4, GRM7, GRP, GSN, GUCY1A1, GUCY2C, GYPC, H2BC1, H3C13, H3C14, H3C15, HAPLN1, HAPLN3, HAS2, HEG1,
HEPACAM, HEY2, HHATL, HKDC1, HMCN1, HOXA6, HOXB2, HOXB4, HOXB5, HOXB6, HOXB9, HPGD, HPGDS, HRH1, HS3ST2, HS3ST3B1, HSD3B1, HSD3B2, HSF2BP, HSPA2, HSPB1, HSPB8, HSPG2, HTR1B, HTR1D,
HTR2A, HTR4, HTRA3, HUNK, ICAM5, IFI27, IFI27L1, IFI27L2, IFNG, IGFBP5, IGSF11, IGSF21, IL11RA, IL1RAPL2, IL6, ILDR2, INHBA, INKA2, IRAK1BP1, ISLR2, ISM1, ITGA1, ITGA4, ITGA7, ITGB3BP,
ITGB4, ITGB5, ITIH5, JAKMIP1, JAM3, JCAD, JDP2, JMJD7, JPH2, JUN, KALRN, KANK4, KBTBD11, KBTBD13, KCNA6, KCNB1, KCNC4, KCND1, KCND2, KCNE4, KCNF1, KCNH2, KCNH6, KCNIP1, KCNJ4,
KCNK10, KCNK3, KCNMA1, KCNMB1, KCNN3, KCNQ2, KCNQ3, KCNT1, KCNV1, KDR, KHDRBS2, KIAA0319, KIF1A, KIF21A, KIF26B, KIF5A, KIFC1, KIFC2, KIRREL1, KLB, KLF2, KLF4, KLHDC8A, KMO, KNDC1,
KRT17, KRT20, KSR2, KYNU, L3HYPDH, LAMA2, LAMA4, LCA5L, LDB2, LECT2, LEF1, LHX1, LIF, LIM2, LIMS2, LIN28A, LINGO1, LMCD1, LMNA, LMO1, LMOD1, LNP1, LOX, LOXL3, LPL,
LPO, LRP1, LRP1B, LRRC32, LRRC40, LRRC4C, LRRC56, LRRC71, LRRC75A, LRRC75B, LRRCC1, LRRN3, LRRTM1, LRRTM4, LTBP1, LTBP2, LUM, LUZP2, LVRN, LYPD1, LYRM2, LZTS3, MAB21L2, MAFF, MANSC1,
MAOA, MAP1A, MAP1B, MAP3K15, MAP6, MAPK10, MARCHF3, MATN2, MC4R, MCAM, MCM9, MCOLN2, MDGA1, MDGA2, MEGF10, METTL8, MFAP5, MFRP, MFSD2B, MGAM, MGP, MICA, MICB, MID2, MINAR1,
MLC1, MMD2, MMEL1, MMP1, MMP10, MMP17, MMP3, MMRN1, MPPED2, MPZ, MRAP, MRC1, MRC2, MSANTD1, MSLN, MSMO1, MSMP, MSRB3, MTCL1, MTCL2, MTNR1B, MTSS2, MUC1, MUC2, MUC4,
MUSK, MUSTN1, MXRA7, MYF5, MYH10, MYL9, MYLK, MYO18A, MYO7A, MYOM1, NAALAD2, NACAD, NANOG, NANOGP1, NANOGP8, NAV1, NAV2, NCAM1, NCAM2, NCS1, NDST4, NDUFA6, NEFH, NEFL, NEFM,
NEGR1, NELL1, NEURL1B, NEXN, NFASC, NGF, NGFR, NID2, NINJ2, NKD1, NKX3-2, NLGN3, NLGN4X, NLGN4Y, NMNAT2, NMU, NMUR1, NOBOX, NOCT, NOL4, NOS1, NOVA1, NPAS2, NPFFR1, NPR2,
NPR3, NPTX1, NPY2R, NR1H4, NR2F1, NR4A1, NR4A2, NR4A3, NRCAM, NRIP3, NRP1, NRSN1, NRXN1, NSG2, NT5C1A, NTN3, NTNG1, NTRK2, NTRK3, NXPH2, OBSCN, OC90, OGN, OLFM1, ONECUT3,
OPCML, OSGEPL1, OSR2, OSTN, OXTR, P2RX1, P2RY2, P4HA3, PACSIN1, PALLD, PALMD, PAMR1, PAPLN, PAPPA, PAPPA2, PAX2, PCBP3, PCBP4, PCDH10, PCDH11X, PCDH11Y, PCDH17, PCDH20, PCDHAC1, PCDHB15,
PCOLCE2, PCSK2, PCSK6, PCYT1B, PDE1C, PDE3A, PDE4C, PDE5A, PDE9A, PDLIM7, PDZK1IP1, PDZRN3, PENK, PERM1, PEX5L, PFKFB4, PGR, PHLDA2, PI15, PI16, PKD1, PKIB, PLA1A, PLAAT1, PLAC9,
PLCB4, PLCH1, PLCL1, PLCXD3, PLEKHA6, PLP1, PLPP3, PLPP4, PLPPR2, PLPPR3, PLPPR4, PLXDC1, PLXNA2, PMP22, PNMT, POGLUT3, POPDC2, POU2F3, PPDPF, PPEF1, PPFIA4, PPIC, PPP1R12B, PPP1R14C, PPP1R1A,
PPP1R1C, PRDM14, PRDM6, PRICKLE1, PRKAA2, PRKG1, PRLHR, PRMT8, PROCR, PROKR2, PRPH, PRPS2, PRRX1, PRRX2, PRSS35, PRTG, PSD, PSD2, PTCH2, PTER, PTGER3, PTGES, PTGS1, PTPRD, PTPRR,
PTPRU, PYGB, RAB26, RAD51C, RAD54B, RAI2, RALY, RAP1GAP2, RAPGEF3, RAPGEF4, RASD2, RASGRF2, RASL10B, RASL12, RBFOX2, RBM20, RBPMS2, REEP1, RELN, REM1, RERG, RET, RGS2, RGS5, RGSL1,
RHOBTB1, RHOBTB3, RIMS3, RNASEK, RND3, RNF207, RNF222, ROBO2, ROBO4, ROR2, RPH3A, RPL22L1, RPS5, RRAD, RSPO3, RTN1, RTN4R, RUSC2, RXFP2, RXRA, RXRG, RYR2, S100A1, S100B, SARDH,
SATB2, SBSPON, SCARA5, SCN2A, SCN2B, SCUBE2, SDC3, SELENBP1, SEMA3C, SEMA3F, SEMA3G, SEMA5B, SERINC5, SERPINB2, SERPINF1, SFRP5, SGCA, SGCD, SGCG, SGIP1, SGK1, SH2D4B, SH2D5, SH3GL2, SLC13A3,
SLC16A12, SLC16A2, SLC18A2, SLC1A7, SLC22A16, SLC2A12, SLC2A5, SLC35F1, SLC38A11, SLC4A1, SLC5A7, SLC66A3, SLC6A1, SLC6A17, SLC6A2, SLC7A11, SLC7A14, SLC7A7, SLCO1B1, SLCO1B3, SLCO1B7, SLCO1C1, SLCO2A1, SLIT1, SLIT2,
SLIT3, SLITRK2, SLN, SMARCD3, SMDT1, SMO, SMOC1, SMTN, SNAP25, SNCA, SNCB, SNCG, SNTA1, SOBP, SORBS1, SORCS1, SORCS2, SORCS3, SORL1, SOX10, SOX8, SPARC, SPATA17, SPATA7, SPEG,
SPINK4, SPOCK1, SPOCK3, SPON1, SPP1, SPRY1, SPRY3, SPTB, SRCIN1, SRPX, SRPX2, SSPN, SSTR2, SSTR3, ST3GAL4, ST6GAL2, ST6GALNAC1, ST6GALNAC5, STAB1, STAB2, STARD13, STARD9, STC1, STMN3, STMN4,
STOX2, SULT6B1, SUSD5, SV2C, SVEP1, SWSAP1, SYBU, SYDE2, SYN2, SYNDIG1, SYNPO2, SYT4, SYT6, SYT9, SYTL4, TACR1, TACR2, TAFA5, TAGLN3, TBX18, TCF21, TDO2, TEAD3, TENM4, TENT5D,
TFPI2, TGFBR3, THBS1, THBS2, THSD1, THY1, TK2, TLCD2, TLL1, TM4SF4, TMC3, TMCC2, TMEM121B, TMEM130, TMEM132D, TMEM200A, TMEM200B, TMEM237, TMEM255B, TMEM45A, TMEM59L, TMEM65, TMOD2, TMPRSS7, TMTC1,
TNFAIP6, TNS1, TNXA, TNXB, TOX2, TPM1, TPM2, TPPP2, TPPP3, TRABD2B, TRIM29, TRIM67, TRPC7, TRPM2, TSPAN7, TTC29, TTC32, TTC6, TTLL7, TUB, TUBA1A, TUBA3C, TUBA3D, TUBAL3, TUBB3,
TWIST1, UBASH3A, UCHL1, UNC80, USH1C, UTS2B, VAT1L, VCAN, VGLL3, VIL1, VIM, VIP, VIPR2, VIT, VSTM2B, VTCN1, VWA3A, VWA3B, VWA5A, VWC2, VWF, WASF3, WFDC1, WNT11, WNT2,
WNT4, WNT8A, WSCD1, WSCD2, XKR6, ZBTB47, ZFPM2, ZIC2, ZMAT4, ZMYND10, ZMYND12, ZNF488, ZNF521, ZNF536, ZNF692, ZPBP2

Study: PMC6117931
